circadian regulation of translation
Canis lupus familiaris, Gene Ontology annotations

Any process that modulates the frequency, rate or extent of mRNA translation with a regularity of approximately 24 hours.

Identifier: GO:0097167
Synonyms: regulation of mRNA translation in response to circadian clock
Parent terms: is a regulation of translation; is a circadian rhythm
Aspect: biological process
Evidence codes: IEA electronic annotation

Genes annotated directly (1):
- HNRNPD (heterogeneous nuclear ribonucleoprotein D): involved in, IEA
